Gene list: Human Papillomavirus Positive Oropharyngeal Squamous Cell Carcinoma
Species: Homo sapiens
Database: Enrichr library DisGeNET
Set type: genes associated with a disease
Resource: https://www.disgenet.org

Genes (12):
- CADM1 (cell adhesion molecule 1)
- CDKN2A (cyclin dependent kinase inhibitor 2A)
- EGFR (epidermal growth factor receptor)
- HRAS (HRas proto-oncogene, GTPase)
- PIK3CA (phosphatidylinositol-4,5-bisphosphate 3-kinase catalytic subunit alpha)
- PIK3CB (phosphatidylinositol-4,5-bisphosphate 3-kinase catalytic subunit beta)
- PIK3CD (phosphatidylinositol-4,5-bisphosphate 3-kinase catalytic subunit delta)
- PIK3CG (phosphatidylinositol-4,5-bisphosphate 3-kinase catalytic subunit gamma)
- PTEN (phosphatase and tensin homolog)
- STAT1 (signal transducer and activator of transcription 1)
- TIMP3 (TIMP metallopeptidase inhibitor 3)
- TP53 (tumor protein p53)
